# MP_ABNORMAL_INTERFERON_GAMMA_SECRETION

Organism: Mus musculus
Source: MSigDB 2026.2.Mm, Mammalian Phenotype Ontology

anomaly in the production or release of the major interferon produced by mitogenically or antigenically stimulated lymphocytes that is involved in immunoregulation

Members (262):
1700016L21Rik, 5730403I07Rik, Adamts14, Adamts2, Ahnak, Aim2, Apoe, Arl4d, B3gnt6, Bcl3, Bhlhe41, Birc2, Birc3, Btla, Cacnb3, Cacnb4, Cadm1, Card11, Carmil2, Casp12, Ccdc88b, Ccl2, Ccl5, Ccr1, Ccr2,
Ccr4, Ccr5, Ccr6, Cd160, Cd19, Cd1d1, Cd247, Cd274, Cd276, Cd28, Cd69, Cd7, Cd74, Cd86, Cimap2, Clec4b1, Clec4d, Clec4e, Clec4f, Clec4n, Clnk, Cmah, Comt, Crtam, Ctla4,
Cxcl10, Cxcl16, Dhx58, Dmd, Dpp3, Dtx1, Dusp10, Dusp22, Dusp4, E2f1, Ebi3, Efs, Erap1, Fads1, Fcer1g, Fgr, Fibcd1, Flg, Flt3, Foxn1, Fpr2, Fyn, G6pc2, Gadd45b, Gadd45g,
Gimap5, Gm36723, Gnai2, Gpr15, Gpr34, H2-DMa, H2-M3, Havcr2, Hcst, Hdac11, Hif1a, Hrh1, Hsp90aa1, Icos, Icosl, Ido1, Ido2, Ifnar1, Ifnar2, Ifnb1, Ifng, Ifngr1, Igha, Il10, Il10rb,
Il12b, Il12rb1, Il13, Il13ra2, Il15, Il17a, Il17c, Il18, Il18bp, Il18r1, Il19, Il1b, Il20rb, Il21r, Il23a, Il27, Il27ra, Il2rg, Il34, Il4, Il5, Il6, Il6st, Irf1, Irf8,
Itgax, Itgb2, Itk, Jak3, Klhl22, Klrc1, Klrk1, Lat, Lat2, Lcp2, Lgals1, Lgals3, Lig4, Lta, Lyg1, Map3k4, Map4k3, Mapk14, Mapkapk2, Marco, Mark2, Mbp, Mefv, Mir125a, Mir146,
Mir155, Mir21a, Mir378b, Mmp9, Mospd2, Mst1r, Muc2, Myd88, Nfatc1, Nfatc2, Nfatc2ip, Nfil3, Nfkbid, Nlrp10, Nlrp3, Nme2, Nos2, Npy1r, Orai1, Pdcd1, Pdcd1lg2, Pdlim2, Pecam1, Pigr, Pik3cg,
Pilrb1, Pip4k2c, Pla2g2d, Pla2g4a, Plcg2, Pou2af1, Pparg, Ppp3ca, Prdm11, Prf1, Prkcq, Prkd2, Psmb10, Ptger1, Ptger4, Ptpn2, Pycard, Rag2, Rasal3, Rcan1, Retnlb, Rftn1, Rhbdd3, Ripk2, Rnf128,
Rnf19b, Rnf20, Rnf43, Rsad2, Sash3, Sesn1, Sh2d1a, Sh2d1b1, Sh2d1b2, Sh2d2a, Sit1, Skap1, Slc33a1, Slfn8, Socs2, Socs4, Spp1, Sstr4, Stat1, Stat4, Stat6, Stk17b, Stk4, Stx11, Tarm1,
Tbx21, Tespa1, Tgfb1, Thbs1, Timd2, Timd4, Tlr9, Tnf, Tnfaip8l2, Tnfrsf13c, Tnfrsf14, Tnfrsf1b, Tnfrsf21, Tnfrsf9, Tnfsf10, Tnfsf11, Tnfsf12, Tnfsf13, Tnfsf14, Tnfsf4, Traj18, Trim27, Trpm2, Tsc22d3, Tslp,
Tyk2, Tyrobp, Usp18, Usp25, Vav1, Vipr2, Vsir, Vtcn1, Xcr1, Zbtb7b, Zc3h12a, Zfp683

Exact source: MP:0008559
